# GOBP_NADPLUS_CATABOLIC_PROCESS

Organism: Mus musculus
Source: MSigDB 2026.2.Mm, GO biological process

NAD+ catabolic process

Members (7):
- Parp14 (poly (ADP-ribose) polymerase family, member 14)
- Aox1 (aldehyde oxidase 1)
- Nnmt (nicotinamide N-methyltransferase)
- Nudt17 (nudix hydrolase 17)
- Nudt12 (nudix hydrolase 12)
- Sarm1 (sterile alpha and HEAT/Armadillo motif containing 1)
- Art2b (ADP-ribosyltransferase 2b)

Exact source: GO:0019677
